Organism: Homo sapiens
Source: miEAA, GO Annotations indirect mature

microRNAs (76):
hsa-let-7a-2-3p, hsa-let-7g-3p, hsa-miR-106a-5p, hsa-miR-106b-5p, hsa-miR-1208, hsa-miR-125a-3p, hsa-miR-125b-1-3p, hsa-miR-1260a, hsa-miR-1260b, hsa-miR-128-3p, hsa-miR-1283, hsa-miR-130a-3p, hsa-miR-130b-3p, hsa-miR-148a-3p, hsa-miR-148b-3p, hsa-miR-16-5p, hsa-miR-17-5p, hsa-miR-188-3p, hsa-miR-192-5p, hsa-miR-193b-3p, hsa-miR-203a-3p, hsa-miR-20a-5p, hsa-miR-20b-5p, hsa-miR-215-5p, hsa-miR-221-5p,
hsa-miR-222-5p, hsa-miR-301a-3p, hsa-miR-301b-3p, hsa-miR-302a-5p, hsa-miR-3156-3p, hsa-miR-329-5p, hsa-miR-34c-3p, hsa-miR-3666, hsa-miR-3680-5p, hsa-miR-382-5p, hsa-miR-3924, hsa-miR-409-3p, hsa-miR-4295, hsa-miR-431-5p, hsa-miR-4423-3p, hsa-miR-4477a, hsa-miR-454-3p, hsa-miR-4719, hsa-miR-4798-3p, hsa-miR-490-3p, hsa-miR-495-3p, hsa-miR-500a-3p, hsa-miR-500a-5p, hsa-miR-501-5p, hsa-miR-506-5p,
hsa-miR-519a-3p, hsa-miR-519b-3p, hsa-miR-519c-3p, hsa-miR-519d-3p, hsa-miR-520g-3p, hsa-miR-520h, hsa-miR-526b-3p, hsa-miR-548aj-5p, hsa-miR-548f-5p, hsa-miR-548g-5p, hsa-miR-548x-5p, hsa-miR-5580-3p, hsa-miR-5680, hsa-miR-5688, hsa-miR-584-5p, hsa-miR-615-3p, hsa-miR-665, hsa-miR-6755-3p, hsa-miR-6760-3p, hsa-miR-6868-5p, hsa-miR-7-1-3p, hsa-miR-7-2-3p, hsa-miR-8073, hsa-miR-892c-5p, hsa-miR-93-3p,
hsa-miR-93-5p

microRNA set: regulation of glutamate receptor signaling pathway (GO:1900449)
